xanthinuria
Danio rerio, Alliance of Genome Resources disease annotations

A purine-pyrimidine metabolic disorder characterized by deficiency of xanthine oxidase, resulting in excretion of large amounts of xanthine in the urine and the formation of xanthine stones.

Identifier: DOID:0060236
Synonyms: classic xanthinuria; deficiency of xanthine oxidase; hereditary xanthinuria; xanthine dehydrogenase deficiency; xanthine oxidase deficiency; XDH deficiency
Parent terms: is a autosomal recessive disease; is a purine-pyrimidine metabolic disorder
Child terms with annotated genes: xanthinuria type I (1); xanthinuria type II (1)
Evidence codes: IEA electronic annotation

Associated genes (2):
- aox5 (aldehyde oxidase 5): implicated via orthology, IEA based on ry (Dme)
- aox6 (aldehyde oxidase 6): implicated via orthology, IEA based on ry (Dme)

Further genes annotated to more specific terms (2):
- mocos (molybdenum cofactor sulfurase)
- xdh (xanthine dehydrogenase)
